Organism: Dictyostelium discoideum
Source: Gene Ontology annotations
Aspect: biological process
Evidence codes: IBA biological aspect of ancestor

Genes annotated directly (2):
- smg1 (PIKK family protein kinase): involved in, IBA
- tor (FRAP subfamily protein kinase): involved in, IBA

GO term: negative regulation of macroautophagy
Any process that stops, prevents, or reduces the frequency, rate or extent of macroautophagy.
Identifier: GO:0016242
Synonyms: down regulation of macroautophagy; down-regulation of macroautophagy; downregulation of macroautophagy; negative regulation of starvation-induced autophagy
Parent terms: is a negative regulation of autophagy; is a regulation of macroautophagy
Regulates: negatively regulates macroautophagy
